# organism hypersensitive ionizing radiation

Organism: Caenorhabditis elegans
Source: WormBase phenotype annotations

Animals exhibit increased sensitivity to the effects of ion producing radiation compared to control animals.

Genes whose perturbation gives this phenotype (67):
- ani-2 (Anillin-like protein 2): (RNAi) WBPaper00027740
- atm-1 (Serine/threonine-protein kinase ATM): (RNAi) WBPaper00027740
- brc-1 (Breast cancer type 1 susceptibility protein homolog;RING-type E3 ubiquitin transferase BRCA1): (allele) WBPaper00031945
- C25A1.16 (uncharacterized protein): (RNAi) WBPaper00027740
- C41C4.16 (ncRNA): (RNAi) WBPaper00027740
- C41C4.17 (ncRNA): (RNAi) WBPaper00027740
- cand-1 (Cullin-associated NEDD8-dissociated protein 1): (RNAi) WBPaper00027740
- ccf-1 (CCR4-NOT transcription complex subunit 7): (RNAi) WBPaper00027740
- ccnk-1 (Cyclin-like domain-containing protein): (RNAi) WBPaper00027740
- cep-1 (Transcription factor cep-1): (allele) WBPaper00032356
- dnj-22 (J domain-containing protein): (RNAi) WBPaper00027740
- drh-3 (Helicase ATP-binding domain-containing protein): (RNAi) WBPaper00027740
- eel-1 (HECT-type E3 ubiquitin transferase): (RNAi) WBPaper00027740; (RNAi) WBPaper00042193
- emb-4 (AAA_12 domain-containing protein;DNA2/NAM7 helicase-like C-terminal domain-containing protein;Intron-binding protein aquarius): (RNAi) WBPaper00027740
- exos-3 (Exosome complex component RRP40): (RNAi) WBPaper00027740
- F16B4.5 (Heterogeneous nuclear ribonucleoprotein A1): (RNAi) WBPaper00027740
- F55F10.1 (Midasin;VWFA domain-containing protein): (RNAi) WBPaper00027740
- fath-1 (Fatty acid 2-hydroxylase): (RNAi) WBPaper00027740
- fcd-2 (FANCD2): (allele) WB:WBVar00250302
- garr-1 (putative H/ACA ribonucleoprotein complex subunit 1-like protein): (RNAi) WBPaper00027740
- gmpr-1 (GMP reductase): (RNAi) WBPaper00027740
- gsp-1 (Serine/threonine-protein phosphatase PP1-alpha): (RNAi) WBPaper00027740
- gtbp-1 (Ras GTPase-activating protein-binding protein gtbp-1): (RNAi) WBPaper00027740
- hpr-17 (uncharacterized protein): (allele) WB:WBVar00250565
- hrg-13 (Heme Responsive Gene): (RNAi) WBPaper00027740
- hus-1 (Checkpoint protein): (allele) WBPaper00005597
- ina-1 (Integrin alpha ina-1): (RNAi) WBPaper00027740
- ing-3 (Inhibitor of growth protein): (allele) WBPaper00032356
- isw-1 (Chromatin-remodeling complex ATPase chain isw-1): (RNAi) WBPaper00027740
- K07F5.14 (NUC153 domain-containing protein): (RNAi) WBPaper00027740
- lem-3 (Ankyrin repeat and LEM domain-containing protein 1 homolog): (allele) WB:WBVar00089071
- lin-40 (DIOX_N domain-containing protein;ELM2 domain-containing protein): (RNAi) WBPaper00027740
- mes-2 (Histone-lysine N-methyltransferase mes-2): (allele) WBPaper00046339
- mrt-2 (Cell cycle checkpoint protein RAD1 homolog mrt-2): (allele) WBPaper00003886
- mus-101 (BRCT domain-containing protein): (RNAi) WBPaper00027740
- myo-3 (Myosin-3): (RNAi) WBPaper00027740
- nobh-1 (RNA-binding protein NOB1): (RNAi) WBPaper00027740
- nola-3 (Putative H/ACA ribonucleoprotein complex subunit 3): (RNAi) WBPaper00027740
- npp-15 (Nuclear pore complex protein 15): (RNAi) WBPaper00027740
- pcyt-1 (Putative choline-phosphate cytidylyltransferase;choline-phosphate cytidylyltransferase): (RNAi) WBPaper00027740
- penr-1 (HMG box domain-containing protein): (RNAi) WBPaper00027740
- pig-1 (Maternal embryonic leucine zipper kinase): (allele) WBPaper00046339; (RNAi) WBPaper00046339
- popl-7 (Protein kish): (RNAi) WBPaper00027740
- rad-50 (DNA repair protein rad-50;Zinc-hook domain-containing protein): (RNAi) WBPaper00027740
- rad-51 (DNA repair protein RAD51 homolog): (RNAi) WBPaper00027740
- rcq-5 (ATP-dependent DNA helicase): (RNAi) WBPaper00006268
- rfc-1 (Replication factor C subunit 1): (RNAi) WBPaper00027740
- rpa-2 (Replication protein A C-terminal domain-containing protein): (RNAi) WBPaper00027740
- sams-3 (putative S-adenosylmethionine synthase 3): (RNAi) WBPaper00027740
- scc-2 (Nipped-B-like protein scc-2): (RNAi) WBPaper00027740
- sex-1 (Steroid hormone receptor family member cnr14): (RNAi) WBPaper00027740
- sup-37 (C2H2-type domain-containing protein): (RNAi) WBPaper00027740
- syp-1 (uncharacterized protein): (RNAi) WBPaper00027740
- tnt-2 (Troponin T): (RNAi) WBPaper00027740
- tsfm-1 (Elongation factor Ts, mitochondrial): (RNAi) WBPaper00027740
- ubh-2 (Ubiquitin carboxyl-terminal hydrolase): (RNAi) WBPaper00042193
- ubh-3 (Ubiquitin carboxyl-terminal hydrolase): (RNAi) WBPaper00042193
- ulp-4 (Ubiquitin-like protease 4): (RNAi) WBPaper00027740
- vps-37 (VPS37 C-terminal domain-containing protein): (RNAi) WBPaper00027740
- W05H12.1 (Activin_recp domain-containing protein): (RNAi) WBPaper00027740
- wrn-1 (ATP-dependent helicase wrn-1): (allele) WB:WBVar00249793
- wwp-1 (E3 ubiquitin-protein ligase wwp-1): (RNAi) WBPaper00027740
- xpo-3 (Exportin-T): (RNAi) WBPaper00027740
- Y40B1B.7 (Coiled-coil domain-containing protein 86): (RNAi) WBPaper00027740
- Y48A6B.3 (Putative H/ACA ribonucleoprotein complex subunit 2-like protein): (RNAi) WBPaper00027740
- Y62E10A.24 (Ribonuclease P protein subunit p20): (RNAi) WBPaper00027740
- znf-593 (Zinc finger protein 593 homolog): (RNAi) WBPaper00027740

Further genes annotated to more specific terms (11):
clk-2, cng-1, helq-1, him-1, mul-1, parg-1, parg-2, polq-1, rfs-1, smk-1, umps-1

Identifier: WBPhenotype:0000711
Parent terms: is a organism ionizing radiation response variant
Child terms with annotated genes: organism hypersensitive gamma irradiation (7); organism hypersensitive X ray irradiation (10)
